Organism: Canis lupus familiaris
Source: Gene Ontology annotations
Aspect: biological process
Evidence codes: IEA electronic annotation

Genes annotated directly: involved in, IEA (5):
DDRGK1 UBA5 UFC1 UFL1 UFM1

GO term: protein K69-linked ufmylation
A protein ufmylation process in which a polymer of the ubiquitin-like protein UFM1 is formed by linkages between lysine residues at position 69 of the UFM1 monomers, is added to a protein.
Identifier: GO:1990592
Parent terms: is a protein polyufmylation
